Organism: Homo sapiens
Source: Harmonizome dataset HPO Gene-Disease Associations
Set type: phenotype
Association: gene-phenotype associations by mapping disease genes to disease phenotypes
Measurement: association by data aggregation

Genes (8):
- APP (amyloid beta precursor protein)
- ATP7A (ATPase copper transporting alpha)
- EFEMP2 (EGF-like fibulin extracellular matrix protein 2)
- SLC2A10 (solute carrier family 2 member 10)
- SMAD3 (SMAD family member 3)
- TGFB2 (transforming growth factor beta 2)
- TGFBR1 (transforming growth factor beta receptor 1)
- TGFBR2 (transforming growth factor beta receptor 2)

Set: arterial tortuosity
Abnormal tortuous (i.e., twisted) form of arteries. (Human Phenotype Ontology, HP_0005116)
Link: http://compbio.charite.de/hpoweb/showterm?id=HP:0005116
